# pgc

Organism: Homo sapiens
Source: Harmonizome dataset GeneRIF Biological Term Annotations
Set type: biological term
Association: gene-biological term associations from literature-supported statements describing functions of genes
Measurement: association by literature curation

progastricsin (pepsinogen C). This gene encodes an aspartic proteinase that belongs to the peptidase family A1. The encoded protein is a digestive enzyme that is produced in the stomach and constitutes a major component of the gastric mucosa. This protein is also secreted into the serum. This protein is synthesized as an inactive zymogen that includes a highly basic prosegment. This enzyme is converted into its active mature form at low pH by sequential cleavage of the prosegment that is carried out by the enzyme itself. Polymorphisms in this gene are associated with susceptibility to gastric cancers. Serum levels of this enzyme are used as a biomarker for certain gastric diseases including Helicobacter pylori related gastritis. Alternate splicing results in multiple transcript variants. A pseudogene of this gene is found on chromosome 1. [provided by RefSeq, Oct 2009] (NCBI Entrez Gene Database, 5225)

Genes (4):
- HDAC2 (histone deacetylase 2)
- PCK1 (phosphoenolpyruvate carboxykinase 1)
- PGC (progastricsin)
- PTPN11 (protein tyrosine phosphatase non-receptor type 11)
